OR6A2 (Homo sapiens): relations recorded in curated interaction databases

OR6A2 interacts with BRAF (BioGRID) [PMID 33961781]; KIAA1549 (BioGRID) [PMID 33961781]; MRPL19 (BIND) [PMID 15735674]; RAC1 (BIND) [PMID 15735674].